Organism: Homo sapiens
Source: Enrichr library PFOCR Pathways 2023
Set type: genes read from a pathway figure of a published paper
Resource: https://pfocr.wikipathways.org/

Genes (9):
CDA DCK DCTD RRM1 RRM2 RRM2B SLC28A1 SLC28A2 SLC29A1

Gene list: PMC3259218 F1
Study: PMC3259218
